Phenotype: oocyte stage III
Organism: Danio rerio
Source: ZFIN single-gene phenotypes, by affected structure or process
Aspect: zebrafish anatomy
Oocyte part of stage III ovarian follicle.  Stage III oocytes contain internal vitellus droplets and peripheral yolk vesicles.
Identifier: ZFA:0001566
Synonyms: oocytes stage III; Stage 3 oocyte; vitellogenic oocytes
Parent terms: is a oocyte; part of ovarian follicle stage III

Genes whose perturbation gives this phenotype (14):
- ar (androgen receptor): (decreased amount) ar<ihb1225/ihb1225> (AB) ZDB-PUB-180601-5; (decreased amount) ar<ihb1226/ihb1226> (AB) ZDB-PUB-180601-5
- pgrmc2 (progesterone receptor membrane component 2): (increased amount) pgrmc2<ecu10/ecu10> ZDB-PUB-190920-8; (decreased amount) pgrmc2<ecu10/ecu10> ZDB-PUB-190920-8
- gsdf (gonadal somatic cell derived factor): (decreased amount) gsdf<b1279/b1279> ZDB-PUB-170901-4
- epg5 (ectopic P-granules 5 autophagy tethering factor): (decreased amount) epg5<ia31/ia31> ZDB-PUB-190227-20
- foxp3a (forkhead box P3a): (absent) foxp3a<ihb419/ihb419> (AB) ZDB-PUB-201215-4; (decreased amount) foxp3a<ihb419/ihb419> (AB) ZDB-PUB-201215-4
- paqr5a (progestin and adipoQ receptor family member Va): (oocyte maturation increased occurrence) paqr5a<ecu14/ecu14> (TU) ZDB-PUB-200511-8
- macf1a (microtubule actin crosslinking factor 1a): (cortical granule mislocalised) macf1a<p6cv/p6cv> ZDB-PUB-100910-17
- paqr7a (progestin and adipoQ receptor family member VII, a): (oocyte maturation increased occurrence) paqr7a<ecu11/ecu11> (TU) ZDB-PUB-200511-8
- ddx5 (DEAD-box helicase 5): (decreased amount) ddx5<uy210/uy210> ZDB-PUB-200904-3
- sox3 (SRY-box transcription factor 3): (apoptotic process increased occurrence) sox3<whu102/whu102> ZDB-PUB-181228-6; (apoptotic process increased occurrence) sox3<whu101/whu101> ZDB-PUB-181228-6
- dio2 (iodothyronine deiodinase 2): (decreased amount) dio2<lv1/lv1> ZDB-PUB-190301-9
- zfyve26 (zinc finger, FYVE domain containing 26): (has extra parts of type oocyte stage III cortical granule) zfyve26<p96re/p96re> ZDB-PUB-140627-5; (lysosome broken) zfyve26<p96re/p96re> ZDB-PUB-140627-5
- wwtr1 (WW domain containing transcription regulator 1): (chorion micropyle formation arrested) wwtr1<fu55/fu55> ZDB-PUB-181018-2
- pgrmc1 (progesterone receptor membrane component 1): (decreased amount) pgrmc1<ecu4/ecu4> ZDB-PUB-190920-8
